Organism: Homo sapiens
Source: DSigDB
Evidence: text mining of abstracts

Genes named with it (7):
- ALB (albumin): PMID 22608435, 25049709, 20236385, 22226772, 23135269
- ATP1B1 (ATPase Na+/K+ transporting subunit beta 1): PMID 20306123, 21265006, 21600188, 21600188, 19949048, 24793242
- ATP8A2 (ATPase phospholipid transporting 8A2): PMID 23210858, 23824040, 21262962, 20353753, 20511720, 24006494
- BBS9 (Bardet-Biedl syndrome 9): PMID 24018278, 22365227, 24492547, 22970566, 24508429, 24288505
- IL4 (interleukin 4): PMID 22565155, 22850275, 23960112, 25049577, 25049577
- IL6 (interleukin 6): PMID 22912450, 23413785, 20410222, 23960112, 25022017, 25049577
- TNF (tumor necrosis factor): PMID 20097166, 22020081, 22850275, 20228832, 25022017

Compound: Monensin, Sodium Salt, High Purity
